# natc complex

Organism: Homo sapiens
Source: Harmonizome dataset COMPARTMENTS Text-mining Protein Localization Evidence Scores
Set type: cellular component
Association: protein-cellular component associations from automated text-mining of biomedical literature
Measurement: association by text-mining

A conserved complex that catalyzes the transfer of an acetyl group to the N-terminal residue of a protein acceptor molecule that has a Met-Ile, Met-Leu, Met-Trp, or Met-Phe N-terminus. In Saccharomyces the complex includes Mak3p, Mak10p, and Mak31p. (Gene Ontology, GO_0031417)

Genes (10):
- NAA30 (N-alpha-acetyltransferase 30, NatC catalytic subunit)
- NAA50 (N-alpha-acetyltransferase 50, NatE catalytic subunit)
- SYS1 (SYS1 golgi trafficking protein)
- NAA35 (N-alpha-acetyltransferase 35, NatC auxiliary subunit)
- ARL8B (ARF like GTPase 8B)
- ARFRP1 (ARF related protein 1)
- GRIP1 (glutamate receptor interacting protein 1)
- PTMS (parathymosin)
- BFSP2 (beaded filament structural protein 2)
- CDKN2A (cyclin dependent kinase inhibitor 2A)
